Disease: osteoarthritis
Species: Caenorhabditis elegans
Database: Alliance of Genome Resources disease annotations
Description: An arthritis that has material basis in worn out cartilage located in joint.
Identifier: DOID:8398
Synonyms: degenerative arthritides; Degenerative Arthritis; degenerative joint disease; DIPOA; GOA1; hypertrophic arthritis
Parent terms: is a rheumatic disease; is a arthritis; is a Diseases of the Aged
Evidence codes: IEA electronic annotation

Associated genes (93):
- aap-1 (SH2 domain-containing protein): marker via orthology, IEA based on PIK3R1 (Hsa)
- adm-2 (Disintegrin and metalloproteinase domain-containing protein adm-2): implicated via orthology, IEA based on ADAM12 (Hsa)
- adt-1 (A disintegrin and metalloproteinase with thrombospondin motifs adt-1;Peptidase M12B domain-containing protein): implicated via orthology, IEA based on ADAMTS14 (Hsa)
- ast-1 (Transcription factor ast-1): implicated via orthology, IEA based on Erg (Mmu)
- atf-6 (Transcription factor atf-6 homolog): marker via orthology, IEA based on Atf6 (Rno)
- bec-1 (Beclin homolog): marker via orthology, IEA based on BECN1 (Hsa), Becn1 (Rno)
- C15C8.4 (Alpha-2-macroglobulin RAP C-terminal domain-containing protein): marker via orthology, IEA based on Lrpap1 (Rno)
- C27A7.3 (Ectonucleotide pyrophosphatase/phosphodiesterase C27A7.1;Ectonucleotide pyrophosphatase/phosphodiesterase C27A7.3): implicated via orthology, IEA based on Enpp1 (Mmu)
- cav-1 (Caveolin;Caveolin-1): marker via orthology, IEA based on Cav1 (Rno)
- ced-3 (Cell death protein 3 subunit p17): marker via orthology, IEA based on Casp3 (Rno), Casp6 (Rno), Casp7 (Rno), Casp8 (Rno)
- ced-9 (Apoptosis regulator ced-9): marker via orthology, IEA based on BCL2 (Hsa), Bcl2 (Rno)
- chil-17 (GH18 domain-containing protein): marker via orthology, IEA based on Chi3l1 (Rno)
- chil-18 (GH18 domain-containing protein): marker via orthology, IEA based on Chi3l1 (Rno)
- cht-1 (putative endochitinase): marker via orthology, IEA based on Chi3l1 (Rno), Chit1 (Rno)
- col-78 (Col_cuticle_N domain-containing protein): implicated via orthology, IEA based on Col9a1 (Mmu)
- csp-3 (Non-catalytic caspase homolog csp-3): marker via orthology, IEA based on Casp8 (Rno)
- cua-1 (P-type Cu(+) transporter): implicated via orthology, IEA based on Atp7a (Mmu)
- cyp-29A4 (Cytochrome P450): implicated via orthology, IEA based on CYP19A1 (Hsa)
- daf-1 (Cell surface receptor daf-1): implicated via orthology, IEA based on Tgfbr1 (Mmu)
- daf-2 (Insulin-like receptor subunit beta;Protein kinase domain-containing protein;receptor protein-tyrosine kinase): marker via orthology, IEA based on IGF1R (Hsa)
- daf-4 (Cell surface receptor daf-4;Serine/threonine-protein kinase receptor;receptor protein serine/threonine kinase): implicated via orthology, IEA based on TGFBR2 (Hsa)
- dbl-1 (Protein dbl-1): implicated via orthology, IEA based on BMP2 (Hsa); IEA based on BMP4 (Hsa), Bmp7 (Mmu)
- ddr-2 (Discoidin domain-containing receptor tyrosine kinase B): marker via orthology, IEA based on Ddr2 (Rno) | implicated via orthology, IEA based on DDR2 (Hsa)
- dgat-2 (Acyltransferase): marker via orthology, IEA based on DGAT2 (Hsa)
- dgtr-1 (Acyltransferase): marker via orthology, IEA based on DGAT2 (Hsa)
- eef-1A.1 (Elongation factor 1-alpha): marker via orthology, IEA based on Eef1a1 (Rno)
- eef-1A.2 (Elongation factor 1-alpha): marker via orthology, IEA based on Eef1a1 (Rno)
- egl-15 (Myoblast growth factor receptor egl-15;receptor protein-tyrosine kinase): implicated via orthology, IEA based on FGFR1 (Hsa)
- egrh-1 (Early growth response factor homolog 1): marker via orthology, IEA based on EGR1 (Hsa)
- egrh-2 (C2H2-type domain-containing protein): marker via orthology, IEA based on EGR1 (Hsa)
- enpp-1 (Ectonucleotide pyrophosphatase/phosphodiesterase C27A7.1;NUC domain-containing protein): implicated via orthology, IEA based on Enpp1 (Mmu)
- gei-8 (Nuclear receptor corepressor 1): implicated via orthology, IEA based on NCOR2 (Hsa)
- gon-1 (A disintegrin and metalloproteinase with thrombospondin motifs gon-1;Peptidase M12B domain-containing protein): marker via orthology, IEA based on ADAMTS5 (Hsa)
- grd-1 (Ground-like domain-containing protein): marker via orthology, IEA based on IHH (Hsa), Ihh (Rno)
- grd-11 (GRounDhog (hedgehog-like family)): marker via orthology, IEA based on IHH (Hsa), Ihh (Rno)
- grd-2 (Ground-like domain-containing protein): marker via orthology, IEA based on IHH (Hsa), Ihh (Rno)
- gsr-1 (Glutathione reductase, mitochondrial): marker via orthology, IEA based on GSR (Hsa)
- hif-1 (Hypoxia-inducible factor 1;PAS domain-containing protein): marker via orthology, IEA based on EPAS1 (Hsa), HIF1A (Hsa) | implicated via orthology, IEA based on EPAS1 (Hsa)
- hmg-1.2 (High mobility group protein 1.2): marker via orthology, IEA based on HMGB1 (Hsa), HMGB2 (Hsa); IEA based on HMGB1 (Hsa)
- hmp-2 (Armadillo/beta-catenin-like repeat protein;Beta-catenin-like protein hmp-2): marker via orthology, IEA based on Ctnnb1 (Rno)
- hog-1 (HintN domain-containing protein): marker via orthology, IEA based on IHH (Hsa), Ihh (Rno)
- hsp-1 (Heat shock protein hsp-1): implicated via orthology, IEA based on Hspa1b (Rno)
- hsp-3 (Heat shock 70 kDa protein C): marker via orthology, IEA based on Hspa5 (Rno)
- hsp-4 (Endoplasmic reticulum chaperone BiP homolog;Heat shock 70 kDa protein D): marker via orthology, IEA based on Hspa5 (Rno)
- hsp-90 (Heat shock protein 90): marker via orthology, IEA based on HSP90AA1 (Hsa)
- ire-1 (Serine/threonine-protein kinase;non-specific serine/threonine protein kinase): marker via orthology, IEA based on Ern1 (Rno)
- K03B8.6 (uncharacterized protein): marker via orthology, IEA based on MMP9 (Hsa)
- klo-1 (Glycoside hydrolase family 1 protein): implicated via orthology, IEA based on KL (Hsa)
- klo-2 (Glycoside hydrolase family 1 protein): implicated via orthology, IEA based on KL (Hsa)
- let-805 (Fibronectin type-III domain-containing protein;SHOCT domain-containing protein): marker via orthology, IEA based on FN1 (Hsa)
- lgg-2 (Protein lgg;Protein lgg-2): marker via orthology, IEA based on Map1lc3a (Rno), Map1lc3b (Rno)
- mlc-5 (Myosin-2 essential light chain): implicated via orthology, IEA based on Myl3 (Mmu)
- mpk-1 (Mitogen-activated protein kinase mpk-1): marker via orthology, IEA based on Mapk3 (Rno)
- mua-3 (Transmembrane cell adhesion receptor mua-3): implicated via orthology, IEA based on MATN3 (Hsa), Matn3 (Mmu)
- nape-1 (N-acyl-phosphatidylethanolamine-hydrolyzing phospholipase D 1): marker via orthology, IEA based on Napepld (Rno)
- nape-2 (N-acyl-phosphatidylethanolamine-hydrolyzing phospholipase D 2): marker via orthology, IEA based on Napepld (Rno)
- ncam-1 (NCAM (neural cell adhesion molecule) homolog): marker via orthology, IEA based on Ncam1 (Rno)
- nex-2 (Annexin): marker via orthology, IEA based on ANXA5 (Hsa)
- ocr-1 (ANK_REP_REGION domain-containing protein;Ion transport domain-containing protein): implicated via orthology, IEA based on Trpv1 (Rno)
- ocr-4 (Ion transport domain-containing protein): implicated via orthology, IEA based on TRPV4 (Hsa), Trpv1 (Rno)
- osm-9 (Ion transport domain-containing protein): implicated via orthology, IEA based on TRPV4 (Hsa), Trpv1 (Rno)
- pek-1 (Eukaryotic translation initiation factor 2-alpha kinase pek-1): marker via orthology, IEA based on Eif2ak3 (Rno)
- qua-1 (Protein qua-1): marker via orthology, IEA based on IHH (Hsa)
- rps-6 (Small ribosomal subunit protein eS6): marker via orthology, IEA based on Rps6 (Rno)
- scav-1 (SCAVenger receptor (CD36 family) related): marker via orthology, IEA based on Cd36 (Rno); IEA based on CD36 (Hsa) | implicated via orthology, IEA based on CD36 (Hsa)
- scav-2 (SCAVenger receptor (CD36 family) related): marker via orthology, IEA based on CD36 (Hsa) | implicated via orthology, IEA based on CD36 (Hsa)
- scav-3 (Sensory neuron membrane protein 2): marker via orthology, IEA based on Cd36 (Rno); IEA based on CD36 (Hsa) | implicated via orthology, IEA based on CD36 (Hsa)
- scav-4 (SCAVenger receptor (CD36 family) related): marker via orthology, IEA based on Cd36 (Rno); IEA based on CD36 (Hsa) | implicated via orthology, IEA based on CD36 (Hsa)
- scav-5 (SCAVenger receptor (CD36 family) related): implicated via orthology, IEA based on CD36 (Hsa) | marker via orthology, IEA based on CD36 (Hsa); IEA based on Cd36 (Rno)
- scav-6 (SCAVenger receptor (CD36 family) related): implicated via orthology, IEA based on CD36 (Hsa) | marker via orthology, IEA based on CD36 (Hsa); IEA based on Cd36 (Rno)
- sma-2 (Dwarfin sma-2;MH2 domain-containing protein): implicated via orthology, IEA based on Smad3 (Mmu)
- sma-6 (Serine/threonine-protein kinase receptor sma-6): implicated via orthology, IEA based on Bmpr1a (Mmu), Tgfbr1 (Mmu)
- srp-6 (Serpin domain-containing protein): marker via orthology, IEA based on Serpina1 (Rno)
- srp-7 (Serpin domain-containing protein): marker via orthology, IEA based on Serpina1 (Rno)
- srp-8 (Serpin domain-containing protein): marker via orthology, IEA based on SERPINA1 (Hsa), Serpina1 (Rno)
- sulp-2 (STAS domain-containing protein): implicated via orthology, IEA based on SLC26A2 (Hsa)
- sulp-3 (Sulfate permease family protein 3): implicated via orthology, IEA based on SLC26A2 (Hsa)
- sulp-4 (STAS domain-containing protein): implicated via orthology, IEA based on SLC26A2 (Hsa)
- sulp-5 (STAS domain-containing protein): implicated via orthology, IEA based on SLC26A2 (Hsa)
- tent-5 (polynucleotide adenylyltransferase): implicated via orthology, IEA based on TENT5A (Hsa)
- tig-2 (TGF-beta family profile domain-containing protein): implicated via orthology, IEA based on Bmp7 (Mmu)
- unc-51 (Serine/threonine-protein kinase unc-51): marker via orthology, IEA based on Ulk1 (Rno)
- ver-1 (Protein ver-1): marker via orthology, IEA based on FLT1 (Hsa)
- ver-3 (Tyrosine-protein kinase receptor ver-3): marker via orthology, IEA based on FLT1 (Hsa)
- ver-4 (Tyrosine-protein kinase receptor ver-4): marker via orthology, IEA based on FLT1 (Hsa)
- wrt-1 (Warthog protein 1 N-product): marker via orthology, IEA based on IHH (Hsa)
- wrt-4 (Warthog protein 4 N-product): marker via orthology, IEA based on IHH (Hsa), Ihh (Rno)
- wrt-7 (Warthog protein 1): marker via orthology, IEA based on IHH (Hsa), Ihh (Rno)
- wrt-8 (Warthog protein 8 N-product): marker via orthology, IEA based on IHH (Hsa)
- Y53G8B.2 (Acyltransferase): marker via orthology, IEA based on DGAT2 (Hsa)
- ZK688.5 (Ubiquitin-like domain-containing protein): implicated via orthology, IEA based on BAG6 (Hsa)
- zmp-5 (Peptidase metallopeptidase domain-containing protein): marker via orthology, IEA based on MMP1 (Hsa), MMP2 (Hsa), MMP3 (Hsa), MMP8 (Hsa), Mmp1 (Rno),; IEA based on Mmp13 (Rno) | implicated via orthology, IEA based on MMP13 (Hsa), MMP3 (Hsa), Mmp3 (Rno)
- zmp-6 (Peptidase metallopeptidase domain-containing protein): implicated via orthology, IEA based on MMP13 (Hsa), MMP3 (Hsa), Mmp3 (Rno) | marker via orthology, IEA based on Mmp13 (Rno); IEA based on MMP3 (Hsa), Mmp1 (Rno), Mmp13 (Rno)
